Gene list: PMC6068465 F5
Species: Homo sapiens
Database: Enrichr library PFOCR Pathways 2023
Study: PMC6068465
Set type: genes read from a pathway figure of a published paper
Resource: https://pfocr.wikipathways.org/

Genes (14):
TSC2, BID, PIGS, CDK2, CASP3, PERP, MYC, ATR, FAS, BAX, E2F1, MDM2, PTEN, ATM
